# T cell costimulation (GO:0031295)

Organism: Mus musculus
Source: miEAA, GO Annotations indirect mature

microRNAs (63):
mmu-miR-101a-3p mmu-miR-106a-5p mmu-miR-106b-5p mmu-miR-1187 mmu-miR-1198-5p mmu-miR-1199-5p mmu-miR-134-5p mmu-miR-142a-5p mmu-miR-16-5p mmu-miR-17-5p mmu-miR-19b-3p mmu-miR-1b-5p mmu-miR-203-3p mmu-miR-20a-5p mmu-miR-20b-5p mmu-miR-297a-5p mmu-miR-297b-3p mmu-miR-297b-5p mmu-miR-297c-5p mmu-miR-301b-3p mmu-miR-3069-3p mmu-miR-3093-3p mmu-miR-3095-3p mmu-miR-329-3p mmu-miR-331-5p
mmu-miR-340-5p mmu-miR-362-3p mmu-miR-3969 mmu-miR-466a-3p mmu-miR-466a-5p mmu-miR-466b-3p mmu-miR-466c-3p mmu-miR-466d-3p mmu-miR-466d-5p mmu-miR-466e-3p mmu-miR-466e-5p mmu-miR-466f-3p mmu-miR-466h-5p mmu-miR-466i-3p mmu-miR-466i-5p mmu-miR-466j mmu-miR-466k mmu-miR-466l-5p mmu-miR-466m-3p mmu-miR-466m-5p mmu-miR-466n-3p mmu-miR-466n-5p mmu-miR-466o-3p mmu-miR-466p-3p mmu-miR-466p-5p
mmu-miR-467g mmu-miR-5098 mmu-miR-5101 mmu-miR-5108 mmu-miR-511-3p mmu-miR-541-5p mmu-miR-669m-3p mmu-miR-669m-5p mmu-miR-743a-3p mmu-miR-743b-3p mmu-miR-764-5p mmu-miR-9-5p mmu-miR-93-5p
